Irr iModulon
Bradyrhizobium diazoefficiens USDA 110, iModulonDB, dataset modulome

Regulator: Irr
Function: Inorganic ion transport and metabolism
Category: Element homeostasis
Overlap with the known regulon: precision 31%, recall 80%
Method: independent component analysis of an RNA expression compendium
Expression variance explained: 2.69%

Member genes:
- blr2581
- blr7314
- blr4935
- bsr7328
- blr3357
- blr3904
- bsl6681
- blr3562
- bll7074
- bll5796
- bll7075
- bll5701
- bll0597
- blr3905
- bsr8213
- blr3553
- blr2694
- bll4708
- blr7077
- bsr6522
- blr3908
- bll7076
- blr1180
- blr3906
- blr3907
- blr4505
- blr0698
- blr7078
- bll7073
- blr4504
- blr6519
- blr6523
- bll7967
- blr4146
- blr3554
- bll3557
- bll7072
- bll5595
- blr7418
- bll3558
- blr3561
- bll7071
- blr4343
- bll7968
- blr7297
- blr3555
- blr7079
- blr5540
- bll4920
- blr7296
- bsr3556
